microRNA set: Nup35
Species: Mus musculus
Database: miEAA, NPInter mature

microRNAs (25):
- mmu-miR-106a-5p
- mmu-miR-106b-3p
- mmu-miR-127-3p
- mmu-miR-130a-3p
- mmu-miR-130b-3p
- mmu-miR-130c
- mmu-miR-139-3p
- mmu-miR-154-3p
- mmu-miR-17-3p
- mmu-miR-1931
- mmu-miR-1981-5p
- mmu-miR-19a-3p
- mmu-miR-19b-3p
- mmu-miR-20a-3p
- mmu-miR-20b-3p
- mmu-miR-291b-3p
- mmu-miR-301a-3p
- mmu-miR-301b-3p
- mmu-miR-6341
- mmu-miR-6383
- mmu-miR-6389
- mmu-miR-680
- mmu-miR-721
- mmu-miR-762
- mmu-miR-93-3p
